# protein targeting to lysosome involved in chaperone-mediated autophagy

Organism: Rattus norvegicus
Source: Gene Ontology annotations
Aspect: biological process
Evidence codes: IBA biological aspect of ancestor; IEA electronic annotation; IGI genetic interaction; IMP mutant phenotype; ISO sequence orthology; ISS sequence or structural similarity

The targeting of a protein to the lysosome process in which an input protein binds to a chaperone and subsequently to a lysosomal receptor.

Genes annotated directly (3):
- Lamp2 (lysosome associated membrane protein 2): acts upstream of or within, IGI with Hspa8 PMID:18644871; IMP PMID:18644871 | involved in, ISS; IBA; IEA; ISO
- Clu (clusterin): involved in, ISO
- Hspa8 (heat shock protein family A (Hsp70) member 8): involved in, ISS; ISO

Identifier: GO:0061740
Parent terms: is a protein targeting to lysosome; is a protein targeting to vacuole involved in autophagy; part of chaperone-mediated autophagy
